C17orf76-AS1
Homo sapiens, miEAA, NPInter mature

microRNAs (85):
- hsa-miR-34a-3p
- hsa-miR-182-3p
- hsa-miR-384
- hsa-miR-199b-5p
- hsa-miR-6127
- hsa-miR-320b
- hsa-miR-532-3p
- hsa-miR-217-5p
- hsa-miR-455-3p
- hsa-miR-330-3p
- hsa-miR-224-5p
- hsa-miR-3118
- hsa-miR-488-3p
- hsa-miR-362-5p
- hsa-miR-374a-3p
- hsa-miR-5688
- hsa-miR-4429
- hsa-miR-500b-5p
- hsa-miR-5195-3p
- hsa-miR-1306-3p
- hsa-miR-320c
- hsa-miR-424-5p
- hsa-miR-708-3p
- hsa-miR-1197
- hsa-miR-106a-3p
- hsa-miR-490-3p
- hsa-miR-449a
- hsa-miR-4782-5p
- hsa-miR-506-3p
- hsa-miR-652-3p
- hsa-miR-379-3p
- hsa-miR-125b-5p
- hsa-miR-3169
- hsa-miR-495-3p
- hsa-miR-28-3p
- hsa-miR-202-3p
- hsa-miR-200c-3p
- hsa-miR-449b-3p
- hsa-miR-6504-3p
- hsa-miR-590-3p
- hsa-miR-29b-2-5p
- hsa-miR-452-3p
- hsa-miR-218-1-3p
- hsa-miR-21-3p
- hsa-miR-22-3p
- hsa-miR-326
- hsa-miR-221-3p
- hsa-miR-129-5p
- hsa-miR-665
- hsa-miR-544a
- hsa-miR-1298-5p
- hsa-miR-223-3p
- hsa-miR-3064-3p
- hsa-miR-410-3p
- hsa-miR-6835-3p
- hsa-miR-34c-5p
- hsa-miR-429
- hsa-miR-1224-3p
- hsa-miR-499a-3p
- hsa-miR-376c-3p
- hsa-miR-371a-3p
- hsa-miR-760
- hsa-miR-29a-5p
- hsa-miR-299-3p
- hsa-miR-219a-5p
- hsa-miR-328-3p
- hsa-miR-320d
- hsa-miR-3184-3p
- hsa-miR-145-3p
- hsa-miR-3139
- hsa-miR-613
- hsa-miR-186-3p
- hsa-miR-338-3p
- hsa-miR-497-3p
- hsa-miR-216a-3p
- hsa-miR-877-3p
- hsa-miR-31-5p
- hsa-miR-149-3p
- hsa-miR-412-3p
- hsa-miR-200b-5p
- hsa-miR-489-3p
- hsa-miR-382-5p
- hsa-miR-199a-5p
- hsa-miR-96-5p
- hsa-miR-4714-3p
